# intracellularly cyclic nucleotide-activated monoatomic cation channel activity

Organism: Canis lupus familiaris
Source: Gene Ontology annotations
Aspect: molecular function
Evidence codes: IEA electronic annotation

Enables the transmembrane transfer of a monoatomic cation by a channel that opens when intracellular cyclic nucleotide has been bound by the channel complex or one of its constituent parts.

Genes annotated directly: enables, IEA (6):
CNGA1, CNGA2, CNGA3, CNGA4, CNGB1, CNGB3

Further genes annotated to more specific terms (4):
- AQP1 (aquaporin 1)
- HCN1 (hyperpolarization activated cyclic nucleotide gated potassium channel 1)
- HCN2 (hyperpolarization activated cyclic nucleotide gated potassium and sodium channel 2)
- HCN4 (hyperpolarization activated cyclic nucleotide gated potassium channel 4)

Identifier: GO:0005221
Synonyms: intracellular cyclic nucleotide activated monoatomic cation channel activity; intracellular cyclic nucleotide-activated monoatomic cation channel activity
Parent terms: is a intracellularly ligand-gated monoatomic ion channel activity; is a cyclic nucleotide-activated monoatomic ion channel activity; is a ligand-gated monoatomic cation channel activity
Child terms with annotated genes: intracellularly cAMP-activated cation channel activity (9); intracellularly cGMP-activated cation channel activity (7)
